microRNA set: MIR860
Species: Arabidopsis thaliana
Database: miEAA, miRBase Family precursor

microRNAs (1):
- ath-MIR860
